Organism: Homo sapiens
Source: miEAA, miRPathDB GO Biological process mature

microRNAs (3):
- hsa-miR-27a-3p
- hsa-miR-26a-5p
- hsa-miR-199a-3p

microRNA set: negative regulation of hydrogen peroxide-mediated programmed cell death
